spleen trabecula formation (GO:0060345)
Mus musculus, miEAA, GO Annotations indirect mature

microRNAs (1):
mmu-miR-124-3p
